# cystatin

Organism: Homo sapiens
Source: Harmonizome dataset GeneRIF Biological Term Annotations
Set type: biological term
Association: gene-biological term associations from literature-supported statements describing functions of genes
Measurement: association by literature curation

Genes (58):
ADIPOQ, CTSD, CTSV, MBL2, DSP, FABP1, HSPA1A, RAF1, CTSL, CASP3, SOST, MEP1B, CTSH, NEWENTRY, TTR, TGFB1, SAA1, SDC1, MAPK1, PON1, MAP2K1, CST2, ADORA1, MAPT, CSTA,
IL18, ASAH1, STAT1, PTGDS, CST5, MEP1A, NPPB, NGB, CTSS, B2M, CSTB, CST3, HEXD, ELN, IGF1, CTSB, TNFRSF11A, CST1, CST6, CTSK, RET, IGFBP7, LGMN, CRP, GSN,
HAVCR1, ITCH, APP, LCN2, CST7, EGFR, PRNP, MAPK3
